MPO Gene-Phenotype Associations
Organism: Mus musculus (genes given as human orthologs)
Source: Harmonizome
observed phenotypes of transgenic mice collected from mouse phenotyping studies

GATA4, ZFPM2 (absent coronary vessels; absence of the arteries and veins that supply blood to the heart or return blood from the heart muscles to the circulation (Mammalian Phenotype Ontology, MP_0010561))
AGR2, ATP4A, CCKBR, NKX6-3, PDX1 (abnormal stomach enteroendocrine cell morphology; any structural anomaly of the various hormone- or neurotransmitter-secreting cells present throughout the mucosa of the stomach (Mammalian Phenotype Ontology, MP_0010803))
GCLM, MAP1B, NPAS3, NR2F1, WASF1 (abnormal cingulate gyrus morphology; any structural anomaly of the ridge in the cerebral cortex located dorsal to the corpus callosum that controls autonomic functions regulating heart rate and blood pressure as well as cognitive and attentional processing (Mammalian Phenotype Ontology, MP_0004167))
CHRD, PGAP1 (absent auditory tube; absence of the tube connecting the tympanic cavity and the nasopharynx (Mammalian Phenotype Ontology, MP_0004541))
CD109, HR, TMPRSS6, ZDHHC21 (abnormal hair follicle infundibulum morphology; any structural anomaly of the most proximal part of the hair follicle relative to the epidermis, extending from the sebaceous duct to the epidermal surface (Mammalian Phenotype Ontology, MP_0010682))
CDKN1A, PPARD (increased sebaceous gland adenoma incidence)
CHD7 (increased periosteum thickness; increased width of the thick fibrous membrane that closely invests the entire surface of a bone except the articular cartilage at synovial joints (Mammalian Phenotype Ontology, MP_0010973))
HESX1 (abnormal septum pellucidum morphology; any structural anomaly of the thin, triangular, vertical membrane separating the anterior horns of the left and right lateral ventricles of the septum, which has strong projections to hypothalamic and midbrain regions and receives projections from the hippocampus and amygdala (Mammalian Phenotype Ontology, MP_0012004))
SLC25A19, VCL (absent brain ventricles; absence of one or more of the four communicating cavities within the brain that are continuous with the central canal of the spinal cord (Mammalian Phenotype Ontology, MP_0012677))
FGF10, FGFR2, WNT5A (absent rectum; absence or loss of the terminal portion of the intestinal tube adjacent to the anus (Mammalian Phenotype Ontology, MP_0009509))
APAF1, INTU (diencephalon hyperplasia; overdevelopment or increased size, usually due an increased number of cells in the rostral portion of the brain stem (Mammalian Phenotype Ontology, MP_0000831))
CHRNA7 (airway basal cell hyperplasia; increased number of the long-lived multipotent stem cells of the pseudostratified airway epithelium (Mammalian Phenotype Ontology, MP_0011115))
FAS, FSHR, TNF (abnormal vagina weight; anomaly in the weight of the female reproductive canal located between the uterus and the vulva (Mammalian Phenotype Ontology, MP_0008978))
BMP4, UPK3A (abnormal ureteral orifice morphology; any structural anomaly of the slit-like opening of either ureter into the bladder; normally, the two ureteral orifices are placed at the posterolateral angles of the urinary bladder trigone while the internal urethral orifice is placed at its anteroinferior angle (apex); wide gaping usually indicates vesicoureteral reflux (Mammalian Phenotype Ontology, MP_0011783))
ERBB3, NR3C1, RET, SLC23A2 (abnormal adrenergic chromaffin cell morphology; any structural anomaly of the neuroendocrine cells of the medulla of the adrenal gland that are innervated by the splanchnic nerve and that are responsible for epinephrine secretion (Mammalian Phenotype Ontology, MP_0003834))
BRCA1, DRD2, PGR (uterus hyperplasia; overdevelopment or increased size, usually due an increased number of cells in the uterus (Mammalian Phenotype Ontology, MP_0002676))
APAF1, MN1 (absent vomer bone; missing triangular flat bone of the nasal septum (Mammalian Phenotype Ontology, MP_0000099))
CUX2, RAB23, TMEM67 (abnormal neural tube ventricular layer morphology; any structural anomaly of the layer of undifferentiated, proliferating cells that line the neural tube lumen (Mammalian Phenotype Ontology, MP_0009689))
DRD5 (abnormal behavioral response to methamphetamine; anomaly in the behavioral response induced by methamphetamine such as induced hyperactivity or stereotypic behavior (Mammalian Phenotype Ontology, MP_0012733))
RXRA (mitral valve atresia; A congenital defect with failure to open of the mitral valve orifice. (Human Phenotype Ontology, HP_0011560))
ADGRV1, GBX2, HOXA1, PAX2, SLC26A4 (absent cochlear ganglion; absence of the group of nerve cell bodies that conveys auditory sensation from the organ of Corti to the hindbrain and resides on the cochlear part of the vestibulocochlear nerve (eighth cranial nerve) (Mammalian Phenotype Ontology, MP_0003146))
FOXC1, SP7 (failure of endochondral bone ossification; failure to initiate or a block in the process of the formation of bone by the replacement of cartilage tissue with mineralized bone (Mammalian Phenotype Ontology, MP_0008275))
EXT1, TCOF1 (decreased cranial neural crest cell proliferation; reduced ability of the cranial neural crest cells (NCCs) to undergo rapid expansion by cell division (Mammalian Phenotype Ontology, MP_0012760))
PRKDC, PTGS1, TERT, TIGAR (increased small intestinal crypt cell apoptosis; increase in the number of small intestinal crypt cells undergoing programmed cell death (Mammalian Phenotype Ontology, MP_0008800))
MYOZ1, RXFP2, SLC40A1 (abnormal circulating lipase level; any anomaly in the concentration of lipase in the blood, in particular the serum; the measurement of serum lipase activity is widely used for the diagnosis of acute pancreatitis (Mammalian Phenotype Ontology, MP_0011885))
CDKN1B, DRD2, PRL, WWOX (increased pituitary gland weight; greater than average weight of the compound gland suspended from the base of the hypothalamus (Mammalian Phenotype Ontology, MP_0008939))
HSPG2 (skeletal muscle hyperplasia; overdevelopment or increased size of the skeletal muscle, usually due an increased number of cells (Mammalian Phenotype Ontology, MP_0009459))
NDUFS6, PRKN (decreased mitochondria size; reduced size of the cellular organelles responsible for energy production (Mammalian Phenotype Ontology, MP_0011631))
INSM1, LHX3 (absent thyrotrophs; absence of an anterior pituitary cell that produces thyroid-stimulating hormone (Mammalian Phenotype Ontology, MP_0008339))
SCARB2 (decreased urine glucose level; a reduced amount of glucose in the urine compared to the normal state (Mammalian Phenotype Ontology, MP_0003870))
